Organism: Homo sapiens
Source: BloodGen3 blood transcription modules
Method: co-expression across 16 blood transcriptome conditions

Genes (86):
- SUMF1 (sulfatase modifying factor 1)
- GNE (glucosamine (UDP-N-acetyl)-2-epimerase/N-acetylmannosamine kinase)
- SETX (senataxin)
- UVSSA (UV stimulated scaffold protein A)
- EIF4G3 (eukaryotic translation initiation factor 4 gamma 3)
- LOC645489
- LOC389286
- POLR3A (RNA polymerase III subunit A)
- KLHL8 (kelch like family member 8)
- BTF3L4 (basic transcription factor 3 like 4)
- MTOR (mechanistic target of rapamycin kinase)
- HADHA (hydroxyacyl-CoA dehydrogenase trifunctional multienzyme complex subunit alpha)
- IKBIP (IKBKB interacting protein)
- TSEN2 (tRNA splicing endonuclease subunit 2)
- LOC644591
- NCOR1P1 (NCOR1 pseudogene 1)
- CCDC140 (CCDC140 long non-coding RNA)
- CHAMP1 (chromosome alignment maintaining phosphoprotein 1)
- NACC2 (NACC family member 2)
- HS.130916
- HS.142570
- HS.170035
- HS.202577
- HS.356079
- HS.447737
- HS.482960
- HS.512096
- HS.531457
- HS.553301
- HS.562660
- HS.573047
- HS.576633
- HEATR1 (HEAT repeat containing 1)
- RNF144A (ring finger protein 144A)
- SNRNP35 (small nuclear ribonucleoprotein U11/U12 subunit 35)
- TPRKB (TP53RK binding protein)
- GCH1 (GTP cyclohydrolase 1)
- MTA1 (metastasis associated 1)
- MFGE8 (milk fat globule EGF and factor V/VIII domain containing)
- H4C14 (H4 clustered histone 14)
- STAM2 (signal transducing adaptor molecule 2)
- ADAM17 (ADAM metallopeptidase domain 17)
- FLJ10213
- PAQR8 (progestin and adipoQ receptor family member 8)
- CDK5R1 (cyclin dependent kinase 5 regulatory subunit 1)
- KHSRP (KH-type splicing regulatory protein)
- MRPL57 (mitochondrial ribosomal protein L57)
- FRAG1
- FANCD2 (FA complementation group D2)
- CMTM8 (CKLF like MARVEL transmembrane domain containing 8)
- SON (SON DNA and RNA binding protein)
- HVCN1 (hydrogen voltage gated channel 1)
- MTX3 (metaxin 3)
- NIN (ninein)
- LOC651309
- SLC25A22 (solute carrier family 25 member 22)
- RRBP1 (ribosome binding protein 1)
- RNF138 (ring finger protein 138)
- MYBPH (myosin binding protein H)
- SYNE3 (spectrin repeat containing nuclear envelope family member 3)
- HEXD (hexosaminidase D)
- CPEB2 (cytoplasmic polyadenylation element binding protein 2)
- MYOF (myoferlin)
- PAICS (phosphoribosylaminoimidazole carboxylase and phosphoribosylaminoimidazolesuccinocarboxamide synthase)
- FNDC3A (fibronectin type III domain containing 3A)
- MAPK13 (mitogen-activated protein kinase 13)
- ZNF529 (zinc finger protein 529)
- FYCO1 (FYVE and coiled-coil domain autophagy adaptor 1)
- ZNF493 (zinc finger protein 493)
- PATE2 (prostate and testis expressed 2)
- LOC641825
- C2CD2 (C2 calcium dependent domain containing 2)
- BIN3 (bridging integrator 3)
- TXK (TXK tyrosine kinase)
- IRAK2 (interleukin 1 receptor associated kinase 2)
- C3AR1 (complement C3a receptor 1)
- AMY2B (amylase alpha 2B)
- CALCOCO2 (calcium binding and coiled-coil domain 2)
- ABTB3 (ankyrin repeat and BTB domain containing 3)
- SSR2 (signal sequence receptor subunit 2)
- PPP2R3A (protein phosphatase 2 regulatory subunit B''alpha)
- RFWD3 (ring finger and WD repeat domain 3)
- HIPK2 (homeodomain interacting protein kinase 2)
- FCGR2B (Fc gamma receptor IIb)
- CASP8 (caspase 8)
- SMIM7 (small integral membrane protein 7)

Module: M16.15 Cell death
Module aggregate: A4
